Organism: Homo sapiens
Source: Enrichr library Virus-Host PPI P-HIPSTer 2020
Set type: human proteins that interact, or are predicted to interact, with a virus or viral protein
Resource: http://phipster.org/

Genes (36):
APP, ARHGEF4, ATM, BAG3, BRCA1, ELAVL1, EP300, ESR1, EZR, FN1, GRB2, IL12B, PKM, PSME3, RB1, RBL1, RBL2, SFN, SRC, STAT1, STAT3, SUMO2, TARS1, TBP, TERF1,
TERF2, TUBA1A, TUBB4B, UBC, VCAM1, YWHAB, YWHAE, YWHAG, YWHAH, YWHAQ, YWHAZ

Set: Human adenovirus 17 DNA polymerase
